GRK7
Homo sapiens, Harmonizome dataset Pathway Commons Protein-Protein Interactions

G protein-coupled receptor kinase 7. This gene encodes a member of the guanine nucleotide-binding protein (G protein)-coupled receptor kinase subfamily of the Ser/Thr protein kinase family. It is specifically expressed in the retina and the encoded protein has been shown to phosphorylate cone opsins and initiate their deactivation. [provided by RefSeq, Jul 2008] (NCBI Entrez Gene Database, 131890)

Link: http://www.ncbi.nlm.nih.gov/gene/131890
Set type: interacting protein
Association: protein-protein associations from low-throughput or high-throughput protein-protein interaction data
Measurement: association by data aggregation

Genes (73):
- ADRA2C (adrenoceptor alpha 2C)
- GNA14 (G protein subunit alpha 14)
- HSP90AB1 (heat shock protein 90 alpha family class B member 1)
- BDKRB1 (bradykinin receptor B1)
- CHRM3 (cholinergic receptor muscarinic 3)
- GNAI2 (G protein subunit alpha i2)
- HSP90AA1 (heat shock protein 90 alpha family class A member 1)
- GNA15 (G protein subunit alpha 15)
- HTR7 (5-hydroxytryptamine receptor 7)
- ADRB1 (adrenoceptor beta 1)
- GRM5 (glutamate metabotropic receptor 5)
- PRKCA (protein kinase C alpha)
- OPRL1 (opioid related nociceptin receptor 1)
- NEDD4 (NEDD4 E3 ubiquitin protein ligase)
- GNAO1 (G protein subunit alpha o1)
- GNG3 (G protein subunit gamma 3)
- CHRM1 (cholinergic receptor muscarinic 1)
- GNA11 (G protein subunit alpha 11)
- GRM1 (glutamate metabotropic receptor 1)
- GRM8 (glutamate metabotropic receptor 8)
- CHRM4 (cholinergic receptor muscarinic 4)
- ADRB3 (adrenoceptor beta 3)
- GNG13 (G protein subunit gamma 13)
- SSTR1 (somatostatin receptor 1)
- OPRD1 (opioid receptor delta 1)
- OPRK1 (opioid receptor kappa 1)
- GNAI1 (G protein subunit alpha i1)
- DRD4 (dopamine receptor D4)
- PDE6D (phosphodiesterase 6D)
- BDKRB2 (bradykinin receptor B2)
- HTR1E (5-hydroxytryptamine receptor 1E)
- GNG4 (G protein subunit gamma 4)
- GNG5 (G protein subunit gamma 5)
- GNGT2 (G protein subunit gamma transducin 2)
- GRM3 (glutamate metabotropic receptor 3)
- CHRM2 (cholinergic receptor muscarinic 2)
- GNG8 (G protein subunit gamma 8)
- ADORA3 (adenosine A3 receptor)
- HTR1D (5-hydroxytryptamine receptor 1D)
- GNAL (G protein subunit alpha L)
- OPRM1 (opioid receptor mu 1)
- HRH2 (histamine receptor H2)
- GNG2 (G protein subunit gamma 2)
- SSTR3 (somatostatin receptor 3)
- GRM4 (glutamate metabotropic receptor 4)
- GNRHR (gonadotropin releasing hormone receptor)
- HTR6 (5-hydroxytryptamine receptor 6)
- GNG10 (G protein subunit gamma 10)
- DRD2 (dopamine receptor D2)
- GNGT1 (G protein subunit gamma transducin 1)
- SSTR2 (somatostatin receptor 2)
- GNAQ (G protein subunit alpha q)
- GNG7 (G protein subunit gamma 7)
- HTR1F (5-hydroxytryptamine receptor 1F)
- PRKACA (protein kinase cAMP-activated catalytic subunit alpha)
- SSTR5 (somatostatin receptor 5)
- GNG12 (G protein subunit gamma 12)
- CHRM5 (cholinergic receptor muscarinic 5)
- GRM2 (glutamate metabotropic receptor 2)
- GNB1 (G protein subunit beta 1)
- HTR1B (5-hydroxytryptamine receptor 1B)
- HTR1A (5-hydroxytryptamine receptor 1A)
- GNAI3 (G protein subunit alpha i3)
- SSTR4 (somatostatin receptor 4)
- HTR5A (5-hydroxytryptamine receptor 5A)
- HTR4 (5-hydroxytryptamine receptor 4)
- GRM6 (glutamate metabotropic receptor 6)
- ADRA2B (adrenoceptor alpha 2B)
- GRM7 (glutamate metabotropic receptor 7)
- GNB2 (G protein subunit beta 2)
- ADRB2 (adrenoceptor beta 2)
- ADORA1 (adenosine A1 receptor)
- GNB4 (G protein subunit beta 4)
